Organism: Homo sapiens
Source: miEAA, NPInter mature

microRNAs (40):
- hsa-miR-302b-3p
- hsa-miR-5590-3p
- hsa-miR-130b-3p
- hsa-miR-340-5p
- hsa-miR-543
- hsa-miR-302e
- hsa-miR-526b-3p
- hsa-miR-193b-3p
- hsa-miR-373-3p
- hsa-miR-520e-3p
- hsa-miR-520b-3p
- hsa-miR-19b-1-5p
- hsa-miR-5688
- hsa-miR-6835-3p
- hsa-miR-323a-3p
- hsa-miR-106a-3p
- hsa-miR-450a-1-3p
- hsa-miR-520d-5p
- hsa-miR-18b-5p
- hsa-miR-93-3p
- hsa-miR-519d-3p
- hsa-miR-4295
- hsa-miR-379-3p
- hsa-miR-410-3p
- hsa-miR-142-3p
- hsa-miR-372-3p
- hsa-miR-18a-3p
- hsa-miR-520c-3p
- hsa-miR-520a-5p
- hsa-miR-301b-3p
- hsa-miR-335-3p
- hsa-miR-454-3p
- hsa-miR-106b-3p
- hsa-miR-20b-3p
- hsa-miR-302d-3p
- hsa-miR-3666
- hsa-miR-130a-3p
- hsa-miR-495-3p
- hsa-miR-302a-3p
- hsa-miR-301a-3p

microRNA set: NONHSAG044599
